MID1IP1
Homo sapiens, miEAA, miRTarBase mature

microRNAs (54):
- hsa-miR-1285-3p
- hsa-miR-130a-3p
- hsa-miR-130b-3p
- hsa-miR-19a-3p
- hsa-miR-19b-3p
- hsa-miR-210-3p
- hsa-miR-301a-3p
- hsa-miR-301b-3p
- hsa-miR-3144-5p
- hsa-miR-3187-5p
- hsa-miR-3191-3p
- hsa-miR-342-5p
- hsa-miR-3666
- hsa-miR-4295
- hsa-miR-4447
- hsa-miR-4463
- hsa-miR-4472
- hsa-miR-454-3p
- hsa-miR-4651
- hsa-miR-4652-5p
- hsa-miR-4664-5p
- hsa-miR-4671-3p
- hsa-miR-4731-5p
- hsa-miR-491-5p
- hsa-miR-5189-5p
- hsa-miR-520d-5p
- hsa-miR-524-5p
- hsa-miR-548a-3p
- hsa-miR-548ar-3p
- hsa-miR-548az-3p
- hsa-miR-548e-3p
- hsa-miR-548f-3p
- hsa-miR-5589-5p
- hsa-miR-564
- hsa-miR-608
- hsa-miR-612
- hsa-miR-615-3p
- hsa-miR-6721-5p
- hsa-miR-6737-5p
- hsa-miR-6747-5p
- hsa-miR-6751-5p
- hsa-miR-6752-5p
- hsa-miR-6756-5p
- hsa-miR-6766-5p
- hsa-miR-6803-5p
- hsa-miR-6810-5p
- hsa-miR-6819-5p
- hsa-miR-6835-5p
- hsa-miR-6842-5p
- hsa-miR-6860
- hsa-miR-7110-5p
- hsa-miR-891a-3p
- hsa-miR-92a-2-5p
- hsa-miR-92b-5p
